Organism: Drosophila melanogaster
Source: TransmiR v3, ChIP-seq

Level 1: binding at a predicted promoter (13):
- dme-mir-10404
- dme-mir-12
- dme-mir-252
- dme-mir-275
- dme-mir-283
- dme-mir-304
- dme-mir-305
- dme-mir-4944
- dme-mir-4946
- dme-mir-4962
- dme-mir-4965
- dme-mir-4978
- dme-mir-iab-4

Transcription factor: Nup93-1 (Nucleoporin 93kD-1)
